Organism: Homo sapiens
Source: Enrichr library lncHUB lncRNA Co-Expression
Set type: genes whose expression correlates most with the named gene across public RNA-seq samples
Resource: https://amp.pharm.mssm.edu/lnchub/

Genes (100):
- PTK2 (protein tyrosine kinase 2)
- GLI4 (GLI family zinc finger 4)
- EIF3H (eukaryotic translation initiation factor 3 subunit H)
- FBXL6 (F-box and leucine rich repeat protein 6)
- IPO4 (importin 4)
- GRINA (glutamate ionotropic receptor NMDA type subunit associated protein 1)
- MOCS3 (molybdenum cofactor synthesis 3)
- TMEM201 (transmembrane protein 201)
- ZNF572 (zinc finger protein 572)
- VIRMA (vir like m6A methyltransferase associated)
- WASHC5 (WASH complex subunit 5)
- CSTF1 (cleavage stimulation factor subunit 1)
- TATDN1 (TatD DNase domain containing 1)
- ARHGAP39 (Rho GTPase activating protein 39)
- ZNF251 (zinc finger protein 251)
- TRAPPC9 (trafficking protein particle complex subunit 9)
- EXOSC4 (exosome component 4)
- CCDC87 (coiled-coil domain containing 87)
- LY6E (lymphocyte antigen 6 family member E)
- PARS2 (prolyl-tRNA synthetase 2, mitochondrial)
- ZNF696 (zinc finger protein 696)
- ENTREP3 (endosomal transmembrane epsin interactor 3)
- ZNF239 (zinc finger protein 239)
- ENY2 (ENY2 transcription and export complex 2 subunit)
- FSBP (fibrinogen silencer binding protein)
- LRRC14 (leucine rich repeat containing 14)
- FAM86C1P (family with sequence similarity 86 member C1, pseudogene)
- PLEKHF2 (pleckstrin homology and FYVE domain containing 2)
- MTERF3 (mitochondrial transcription termination factor 3)
- RHPN1 (rhophilin Rho GTPase binding protein 1)
- ZNF2 (zinc finger protein 2)
- SLC35D4 (solute carrier family 35 member D4)
- GPAA1 (glycosylphosphatidylinositol anchor attachment 1)
- RAD21 (RAD21 cohesin complex component)
- IQANK1 (IQ motif and ankyrin repeat containing 1)
- ZNF250 (zinc finger protein 250)
- CUL7 (cullin 7)
- ZNF623 (zinc finger protein 623)
- JMJD4 (jumonji domain containing 4)
- MEN1 (menin 1)
- ZFTRAF1 (zinc finger TRAF-type and ring finger containing 1)
- PYCR3 (pyrroline-5-carboxylate reductase 3)
- HGH1 (HGH1 cochaperone)
- VPS52 (VPS52 subunit of GARP complex)
- TONSL (tonsoku like, DNA repair protein)
- TYW2 (tRNA wybutosine-synthesizing protein 2)
- NTAQ1 (N-terminal glutamine amidase 1)
- NSMCE2 (NSE2 SUMO ligase component of SMC5/6 complex)
- ZNF707 (zinc finger protein 707)
- RPL30 (ribosomal protein L30)
- TSNARE1 (t-SNARE domain containing 1)
- SCRIB (scribble planar cell polarity protein)
- ZNF7 (zinc finger protein 7)
- SOX10 (SRY-box transcription factor 10)
- UTP23 (UTP23 small subunit processome component)
- FNDC10 (fibronectin type III domain containing 10)
- ZNF16 (zinc finger protein 16)
- SLC52A2 (solute carrier family 52 member 2)
- ZFP41 (ZFP41 zinc finger protein)
- NDUFAF6 (NADH:ubiquinone oxidoreductase complex assembly factor 6)
- TFAP2A (transcription factor AP-2 alpha)
- G6PC3 (glucose-6-phosphatase catalytic subunit 3)
- C8orf33 (chromosome 8 open reading frame 33)
- DERL1 (derlin 1)
- KCNK15 (potassium two pore domain channel subfamily K member 15)
- TIGD5 (tigger transposable element derived 5)
- C8orf82 (chromosome 8 open reading frame 82)
- HSF1 (heat shock transcription factor 1)
- COMMD5 (COMM domain containing 5)
- TOP1MT (DNA topoisomerase I mitochondrial)
- NDUFB9 (NADH:ubiquinone oxidoreductase subunit B9)
- SLC33A2 (solute carrier family 33 member 2)
- EFHD1 (EF-hand domain family member D1)
- SAMD10 (sterile alpha motif domain containing 10)
- ZNF517 (zinc finger protein 517)
- ZNF691 (zinc finger protein 691)
- IFT70B (intraflagellar transport 70B)
- ZBTB9 (zinc finger and BTB domain containing 9)
- SCAMP3 (secretory carrier membrane protein 3)
- ZC3H3 (zinc finger CCCH-type containing 3)
- MAF1 (MAF1 negative regulator of RNA polymerase III)
- SOX12 (SRY-box transcription factor 12)
- TBC1D31 (TBC1 domain family member 31)
- NUDCD1 (NudC domain containing 1)
- DCAF13 (DDB1 and CUL4 associated factor 13)
- THEM6 (thioesterase superfamily member 6)
- UBAP2L (ubiquitin associated protein 2 like)
- PUF60 (poly(U) binding splicing factor 60)
- CHRAC1 (chromatin accessibility complex subunit 1)
- VPS28 (VPS28 subunit of ESCRT-I)
- KNOP1 (lysine rich nucleolar protein 1)
- DBNDD1 (dysbindin domain containing 1)
- PPP1R16A (protein phosphatase 1 regulatory subunit 16A)
- CABLES1 (Cdk5 and Abl enzyme substrate 1)
- CPSF1 (cleavage and polyadenylation specific factor 1)
- TMEM179B (transmembrane protein 179B)
- POLR2K (RNA polymerase II, I and III subunit K)
- CYC1 (cytochrome c1)
- SHARPIN (SHANK associated RH domain interactor)
- E2F5 (E2F transcription factor 5)

Set: RHPN1-AS1
